# steroid metabolic process

Organism: Homo sapiens
Source: miEAA, miRPathDB GO Biological process mature

microRNAs (8):
hsa-miR-335-5p, hsa-miR-33a-5p, hsa-miR-29b-3p, hsa-miR-22-3p, hsa-miR-3120-3p, hsa-miR-630, hsa-miR-198, hsa-miR-124-3p
